type I interferon-mediated signaling pathway
Canis lupus familiaris, Gene Ontology annotations

The series of molecular signals initiated by type I interferon binding to its receptor on the surface of a target cell, and ending with the regulation of a downstream cellular process, e.g. transcription. Type I interferons include the interferon-alpha, beta, delta, episilon, zeta, kappa, tau, and omega gene families.

Identifier: GO:0060337
Synonyms: type I interferon signaling pathway; type I interferon-activated signaling pathway
Parent terms: is a interferon-mediated signaling pathway; part of cellular response to type I interferon
Aspect: biological process
Evidence codes: IBA biological aspect of ancestor; IEA electronic annotation

Genes annotated directly: involved in, IBA; IEA (16):
A0A8I3NJ60, A0A8I3QW15, A0A8I3S6W3, A0A8I3S711, A0A8I3SC01, IFNAR1, IFNAR2, LOC119864110, LOC119864112, LOC119864113, LOC119864114, LOC475935, LOC483396, LOC606890, OAS2, STAT2

Genes annotated directly: involved in, IBA (11):
O97945, LOC100686162, LOC611406, LOC100683567, P81255, LOC477518, OAS1, LOC119876809, LOC100683045, IFNA5, OAS3

Genes annotated directly: involved in, IEA (7):
- IRAK1 (interleukin 1 receptor associated kinase 1)
- IRF3 (interferon regulatory factor 3)
- JAK1 (Janus kinase 1)
- MYD88 (MYD88 innate immune signal transduction adaptor)
- SIN3A (SIN3 transcription regulator family member A)
- STAT1 (signal transducer and activator of transcription 1)
- TRIM65 (tripartite motif containing 65)
